Organism: Homo sapiens
Source: Harmonizome
Protein domains predicted for gene products based on sequence similarity to known domain signatures

Actin-related protein T3: ACTRT3
Lipase, GDXG, active site: AADAC, AADACL2, LIPE, NCEH1
Gap junction alpha-8 protein (Cx50): GJA8
Ribosomal protein L22/L17: MRPL22, RPL17
Peptidase S10, serine carboxypeptidase, active site: CPVL, CTSA, SCPEP1
Enolase, N-terminal: ENO1, ENO2, ENO3
Arginyl tRNA synthetase N-terminal domain: RARS1, RARS2
Uncharacterised protein family UPF0029, Impact, conserved site: IMPACT
RNA cap guanine-N2 methyltransferase: TGS1
Centromere protein CENP-B, dimerisation domain: CENPB
Progesterone-induced-blocking factor 1: PIBF1
Enolase N-terminal domain-like: ENO1, ENO2, ENO3, ENOSF1
Methyl-CpG-binding domain protein 4: MBD4
Threonine synthase, N-terminal: THNSL1, THNSL2
G protein coupled receptor 152 orphan, predicted: GPR152
HAUS augmin-like complex subunit 7-like: HAUS7
Actin-related protein 2/3 complex subunit 5: ARPC5, ARPC5L
FAD linked oxidase, N-terminal: AGPS, D2HGDH, DHCR24, LDHD
FAM183 family: CFAP144
Actin-related protein 10: ACTR10
Mast/stem cell growth factor receptor: KIT
Alpha-N-acetylglucosaminidase, C-terminal: NAGLU
Neurogenic locus Notch 4: NOTCH4
Exosome-associated factor Rrp6, N-terminal: EXOSC10
RNMT-activating mini protein: RAMAC
Phosducin, thioredoxin-like domain: PDC, PDCL, PDCL2, PDCL3
Ferritin-related: COQ7, FTH1, FTHL17, FTL, FTMT
Transcription initiation factor TAFII31: TAF9, TAF9B
Eosinophil major basic protein: PRG2, PRG3
Alpha-1,3/1,6-mannosyltransferase ALG2: ALG2

Collection: InterPro Predicted Protein Domain Annotations
